Phenotype: abnormal ureter physiology
Species: Mus musculus
Database: Mouse Genome Informatics, Mammalian Phenotype annotations of single-gene genotypes
Description: any functional anomaly of the tube that conducts the urine from the renal pelvis to the bladder
Identifier: MP:0003589
Parent terms: is a abnormal renal/urinary system physiology
Child terms with annotated genes: impaired ureteric peristalsis (4)

Genes whose perturbation gives this phenotype (2):
- Cldn4 (claudin 4): Cldn4<tm1.1Yham>/Cldn4<tm1.1Yham> PMID:23284964
- Clmp (CXADR-like membrane protein): Clmp<tm1Fgr>/Clmp<tm1Fgr> PMID:29361518; Clmp<tm1.1Fgr>/Clmp<tm1.1Fgr> PMID:29361518

Further genes annotated to more specific terms (3):
- Crim1 (cysteine rich transmembrane BMP regulator 1)
- Dlg1 (discs large MAGUK scaffold protein 1)
- Tshz3 (teashirt zinc finger family member 3)
